Phenotype: abnormal tympanic cavity morphology
Species: Mus musculus
Database: Mouse Genome Informatics, Mammalian Phenotype annotations of single-gene genotypes
Description: any structural anomaly of the small, air-filled, mucosa-lined cavity that is located in the petrous portion of the temporal bone and houses the auditory ossicles and intratympanic muscles (tensor tympani and stapedius) as well as the chorda tympani and the tympanic plexus of nerves; it is split into two parts: the tympanic cavity proper (the space directly internal to the tympanic membrane) and the epitympanic recess or attic (the space superior to the tympanic membrane)
Identifier: MP:0030154
Synonyms: abnormal middle ear cavity morphology
Parent terms: is a abnormal middle ear morphology
Child terms with annotated genes: absent tympanic cavity (1); abnormal tympanic cavity muscle morphology (1); abnormal epitympanic recess morphology (3); abnormal tegmen tympani morphology (3); middle ear effusion (9)

Genes whose perturbation gives this phenotype (3):
- Eya4 (EYA transcriptional coactivator and phosphatase 4): Eya4<tm1Jse>/Eya4<tm1Jse> PMID:18219393
- Fbxo11 (F-box protein 11): Fbxo11<Jf>/Fbxo11<+> PMID:12943368
- Hoxa2 (homeobox A2): Hoxa2<tm1Ipc>/Hoxa2<tm1Ipc> PMID:7903601

Further genes annotated to more specific terms (13):
- Dlx5 (distal-less homeobox 5)
- Enpp1 (ectonucleotide pyrophosphatase/phosphodiesterase 1)
- Eya1 (EYA transcriptional coactivator and phosphatase 1)
- Gas1 (growth arrest specific 1)
- Gsc (goosecoid homeobox)
- Ids (iduronate 2-sulfatase)
- Isl1 (ISL1 transcription factor, LIM/homeodomain)
- Mecom (MDS1 and EVI1 complex locus)
- Msx1 (msh homeobox 1)
- Muc5b (mucin 5, subtype B, tracheobronchial)
- Ror2 (receptor tyrosine kinase-like orphan receptor 2)
- Sall4 (spalt like transcription factor 4)
- Tgif1 (TGFB-induced factor homeobox 1)
